GO term: sterol binding
Species: Schizosaccharomyces pombe
Database: Gene Ontology annotations
Description: Binding to a sterol, a steroid containing a hydroxy group in the 3 position, closely related to cholestan-3-ol.
Identifier: GO:0032934
Parent terms: is a steroid binding
Child terms with annotated genes: oxysterol binding (6)
Aspect: molecular function
Evidence codes: IBA biological aspect of ancestor; IDA direct assay; IEA electronic annotation

Genes annotated directly (3):
- cut8 (nuclear proteasome tethering factor Cut8): enables, IDA PMID:21976488
- npc2 (phosphatidylglycerol/phosphatidylinositol transfer protein): enables, IEA; IBA
- scp1 (Sre1 cleavage-activating protein Scap Scp1): enables, IEA

Genes annotated directly: enables, IBA (5):
osh2, ltc1, osh3, osh6, oss1

Further genes annotated to more specific terms (2):
osh41, osh42
